# fibrinogen complex (GO:0005577)

Organism: Mus musculus
Source: miEAA, GO Annotations indirect mature

microRNAs (15):
- mmu-let-7b-5p
- mmu-let-7e-5p
- mmu-miR-105
- mmu-miR-1251-5p
- mmu-miR-140-3p
- mmu-miR-17-5p
- mmu-miR-1927
- mmu-miR-1a-3p
- mmu-miR-206-3p
- mmu-miR-290a-3p
- mmu-miR-292a-3p
- mmu-miR-29b-1-5p
- mmu-miR-344f-3p
- mmu-miR-467a-5p
- mmu-miR-881-3p
